NR1D1 (nuclear receptor subfamily 1 group D member 1)
Homo sapiens, ChEA3 tissue library, upper GI

Content: genes co-expressed with the factor in samples of this tissue

Co-expressed genes (300):
SCNN1B, MUC20P1, LCN2, MYEOV, C6orf132, EEF1A1P33, LCE3E, CEACAM7, A4GALT, CLDN17, EEF1A1P6, KLK11, DUOXA1, SPRR2A, ACTL10, MAL, SPRR2D, TMEM129, SPNS2, SQOR, GNA15, RP11-162P23.2, TDRD10, CNFN, IL1RN,
ITPKC, EPS8L1, PRKCH, PRDM1, CYSRT1, CFB, TRBC1, ARHGAP45, CAMTA2, C15orf62, PADI1, CSTA, GRB7, LYNX1, SPRR1A, TBC1D10C, NOP53, ALDH4A1, MUC21, ZNF710, COXFA4L3, KIF1C, P2RY2, ECM1, EPHA2,
GPT2, DUSP13B, NDST1, PLEKHF1, GOLGA6L3P, ZNF812P, C22orf23, CLIC3, TRNP1, RP1-300I2.2, SLCO4A1, S100A8, ANXA11, CRCT1, KLK8, ERO1A, CDH16, SLC35C1, ALS2CL, PTK6, DAPL1, SPRR1B, BCL6, IL36A, RP11-561C5.4,
SPRR2E, USP6NL, CEACAM5, KLK5, PPP1R13B, MOB3C, CLEC4F, PARP9, DKK4, PRSS27, MINK1, STK40, TMPRSS11E, ATL2, SENP3, RP11-680G24.4, DNAJC5, NIBAN2, CELSR2, EPS8L2, PSKH1, UMODL1, KRT78, CLIC4P1, SULT2B1,
MXD1, MYOZ1, SIGLEC1, ALX3, TMPRSS11D, EVPLL, EPHA1, CYP2D6, HMGN4, LYPD2, SPTBN5, KRT16P3, EYA2, APOL1, RNF31, TOM1L2, XXBAC-B562F10.12, S100A2, S100A14, DUSP5, FABP5P7, MTA2, HOPX, STEAP3, ME1,
CYP4F22, MMEL1, PRSS22, MAP3K14, BHLHE40, MAJIN, SPRR3, RP11-758N13.3, RAPGEFL1, ADAM15, SPRR2B, HTT, SLC7A1, CRNN, PTPN6, DUX4L37, HLA-E, MRPS10P1, ARHGAP27, ALOX12, LTB4R, CTD-2105E13.6, ELL2, SUSD4, AC008984.6,
DLST, FBXW2, SCNN1A, SBF1, AC005077.14, LLNLF-173C4.1, GFOD1, MYL6P2, PTGS1, RPL7P21, QRFP, TRIP10, KLK13, RLIMP2, SLCO2A1, S100A16, NCCRP1, PLEKHM1, TMEM240, NPM1P19, CAB39, ESRRA, CTD-2537L20.1, TP53INP2, FCGR2A,
RHOD, CAPZB, MGAT4B, CYB561D1, UPP1, SEMA3F, HELZ2, LIPN, IFFO2, TMPRSS11B, CUL9, KLHL10, ABCC1, RASAL1, EHF, GALR2, HTATIP2, RP11-96C23.12, GABRP, HMGB1P7, SNX25P1, SBSN, CTC-444N24.9, CEACAM1, B4GALT1,
MTND2P28, MTND2P2, PRR21, LSS, FKBP8, RPL3, PLXNB1, RP1-20N18.4, FGF6, CTC-281F24.5, ASB5, SORT1, RP11-10L12.2, RP11-613E4.5, DPP7, KRTAP3-2, PPIHP1, RP11-568G11.4, GS1-44D20.1, ACTN4, SUSD6, ENDOU, PLEKHN1, CRYBG2, MTND2P31,
RASSF3, SLC25A5P2, ELOVL1, MYH13, KRT8P11, SDR16C5, GJA10, CTD-2647E9.1, C4orf50, OR5C1, PIK3IP1, TDRD5, RP11-447H19.3, CCDC47, PDSS1P1, RP11-554L12.2, CALM2P2, RP11-719K4.3, RP1-37N7.5, TBC1D2, KRT13, SDCBP2, DOCK9, ARRDC2, MTCO1P14,
LGALS3, PCDH1, AMBRA1, RPL14P5, LGALS7B, RP11-140L24.4, ZC3H12A, FKBP4P1, GIPC1, DVL1, NF1P12, XXBAC-BPG181M17.5, FSD2, TMPPE, CEMIP, BRD7P4, EZR, DDX39B, PDXK, KRTAP1-5, RP5-837I24.1, EZH2P1, DUOX1, DKC1, UPF3AP1,
SLFNL1, HSPB8, DAB2IP, CD3E, TGM3, RNPEPL1, SLC38A1, RASSF5, RAB25, LYPD3, TBX20, ILRUN, ALOX15B, GBP2, RHOV, RANBP1, BICD2, SHC3, PRSS8, PNLIPRP3, RP11-132E11.4, CPA3, IL13RA1, CSTB, RAB12
